Organism: Homo sapiens
Source: Harmonizome dataset GeneRIF Biological Term Annotations
Set type: biological term
Association: gene-biological term associations from literature-supported statements describing functions of genes
Measurement: association by literature curation

Genes (30):
IL10, IL1R1, GP6, PTPN1, CRP, IL1B, ITGB1, FCGR2B, FCRL3, F2, PIP5K1A, FCGR2A, FCGR3B, BTK, PTPN22, SYK, KRAS, TLR4, SELP, ELK1, ITGB2, C1QA, FCGR3A, FCGR1A, CBL,
APCS, SH3KBP1, ITGA2B, ITGB3, CD300A

Gene list: fcgammariia
